Organism: Homo sapiens
Source: Enrichr library GO Biological Process 2026
Set type: genes annotated to a Gene Ontology biological process
Resource: http://www.geneontology.org/

Genes (26):
CCHCR1, XPO5, STRADA, DESI1, CALR, ADAR, NUTF2, ANKLE1, RANBP17, RAN, RANBP3L, XPO7, TGFB1, SMURF1, CSE1L, RANBP3, XPO1, CHP1, XPO4, NUP42, EGR2, NUP214, TPR, PKD1, XPO6,
STRADB

Set: Protein Export From Nucleus (GO:0006611)
